nucleocytoplasmic transport (GO:0006913)
Homo sapiens, miEAA, GO Annotations indirect mature

microRNAs (845):
hsa-miR-6512-3p, hsa-miR-5586-3p, hsa-miR-4507, hsa-miR-1267, hsa-miR-596, hsa-miR-4762-5p, hsa-miR-363-3p, hsa-miR-4525, hsa-miR-513a-3p, hsa-miR-15a-5p, hsa-miR-6747-3p, hsa-miR-603, hsa-miR-3663-3p, hsa-miR-5000-3p, hsa-miR-129-1-3p, hsa-miR-3940-5p, hsa-miR-1303, hsa-miR-6807-5p, hsa-miR-27b-3p, hsa-miR-128-3p, hsa-miR-134-5p, hsa-miR-5695, hsa-miR-3065-5p, hsa-miR-4709-5p, hsa-miR-586,
hsa-miR-4294, hsa-miR-25-3p, hsa-miR-132-3p, hsa-miR-4775, hsa-miR-4786-5p, hsa-miR-548h-3p, hsa-miR-106a-5p, hsa-miR-7854-3p, hsa-miR-5688, hsa-miR-4779, hsa-miR-370-3p, hsa-miR-376a-2-5p, hsa-miR-8066, hsa-miR-4476, hsa-miR-497-5p, hsa-miR-520b-3p, hsa-miR-495-3p, hsa-miR-3915, hsa-miR-3672, hsa-miR-4786-3p, hsa-miR-224-5p, hsa-miR-101-3p, hsa-miR-664a-3p, hsa-miR-6790-3p, hsa-miR-224-3p,
hsa-miR-3651, hsa-miR-6766-5p, hsa-miR-514a-5p, hsa-miR-218-5p, hsa-miR-5692a, hsa-miR-508-5p, hsa-miR-623, hsa-miR-765, hsa-miR-3973, hsa-miR-513c-3p, hsa-miR-6769b-5p, hsa-miR-7851-3p, hsa-miR-5698, hsa-miR-450a-1-3p, hsa-miR-26b-5p, hsa-miR-6778-3p, hsa-miR-6516-5p, hsa-miR-483-3p, hsa-miR-1183, hsa-miR-744-5p, hsa-miR-512-3p, hsa-miR-323a-3p, hsa-miR-4266, hsa-miR-23a-5p, hsa-miR-338-3p,
hsa-miR-548aj-5p, hsa-miR-4773, hsa-miR-6870-5p, hsa-miR-1470, hsa-miR-4453, hsa-miR-455-3p, hsa-let-7e-5p, hsa-miR-7161-5p, hsa-miR-4485-5p, hsa-miR-1468-3p, hsa-miR-5693, hsa-miR-542-3p, hsa-miR-216b-5p, hsa-miR-4450, hsa-miR-302b-5p, hsa-miR-4732-3p, hsa-miR-106b-5p, hsa-miR-642a-3p, hsa-miR-548ah-5p, hsa-miR-520f-3p, hsa-miR-548x-5p, hsa-miR-4477a, hsa-miR-4797-5p, hsa-miR-181b-5p, hsa-miR-7703,
hsa-miR-6868-3p, hsa-miR-548bb-3p, hsa-miR-6894-3p, hsa-miR-328-3p, hsa-miR-6795-3p, hsa-miR-6845-5p, hsa-miR-4252, hsa-miR-6722-3p, hsa-miR-3606-3p, hsa-miR-516b-5p, hsa-miR-3158-5p, hsa-miR-204-3p, hsa-miR-577, hsa-miR-764, hsa-miR-552-3p, hsa-miR-186-5p, hsa-miR-548ai, hsa-miR-378g, hsa-miR-513c-5p, hsa-miR-580-3p, hsa-miR-4684-5p, hsa-miR-363-5p, hsa-miR-4649-5p, hsa-miR-6785-5p, hsa-miR-329-3p,
hsa-miR-1228-3p, hsa-miR-302f, hsa-miR-3187-3p, hsa-miR-125a-3p, hsa-miR-6735-5p, hsa-miR-5584-5p, hsa-miR-5009-5p, hsa-miR-4668-5p, hsa-miR-335-3p, hsa-miR-939-3p, hsa-miR-374b-5p, hsa-miR-590-3p, hsa-miR-3198, hsa-miR-6883-5p, hsa-let-7f-5p, hsa-miR-6805-3p, hsa-miR-6822-5p, hsa-miR-221-5p, hsa-miR-7-5p, hsa-miR-6716-5p, hsa-miR-302c-3p, hsa-miR-6809-3p, hsa-miR-618, hsa-miR-8054, hsa-miR-1182,
hsa-miR-4310, hsa-miR-4270, hsa-miR-3913-5p, hsa-miR-212-3p, hsa-miR-7110-3p, hsa-miR-6884-5p, hsa-miR-3128, hsa-miR-4685-5p, hsa-miR-192-5p, hsa-miR-520h, hsa-miR-99a-5p, hsa-miR-545-3p, hsa-let-7i-5p, hsa-miR-340-3p, hsa-miR-4422, hsa-miR-6750-5p, hsa-miR-548ac, hsa-miR-369-3p, hsa-miR-4793-3p, hsa-miR-92a-3p, hsa-miR-129-2-3p, hsa-miR-5197-3p, hsa-miR-548j-3p, hsa-miR-6890-3p, hsa-miR-3925-3p,
hsa-miR-298, hsa-miR-382-5p, hsa-miR-4763-3p, hsa-miR-4789-5p, hsa-miR-185-5p, hsa-miR-4277, hsa-miR-635, hsa-miR-1266-5p, hsa-miR-6889-3p, hsa-miR-770-5p, hsa-miR-153-5p, hsa-miR-33a-3p, hsa-miR-4673, hsa-miR-144-3p, hsa-miR-5007-3p, hsa-miR-4307, hsa-miR-6834-3p, hsa-miR-619-3p, hsa-miR-769-3p, hsa-miR-22-3p, hsa-miR-324-5p, hsa-miR-345-3p, hsa-miR-4763-5p, hsa-miR-10a-5p, hsa-miR-6808-5p,
hsa-miR-370-5p, hsa-miR-6769a-5p, hsa-miR-138-1-3p, hsa-miR-5690, hsa-miR-4524a-3p, hsa-miR-302a-5p, hsa-miR-4524b-3p, hsa-miR-1-3p, hsa-miR-32-3p, hsa-miR-1909-3p, hsa-miR-197-3p, hsa-miR-23a-3p, hsa-miR-330-3p, hsa-miR-598-3p, hsa-miR-3681-3p, hsa-miR-3148, hsa-miR-505-5p, hsa-miR-520a-3p, hsa-miR-3127-3p, hsa-miR-129-5p, hsa-miR-1289, hsa-miR-548aj-3p, hsa-miR-4667-3p, hsa-miR-1199-5p, hsa-miR-4518,
hsa-miR-3074-5p, hsa-miR-4752, hsa-miR-3149, hsa-miR-6811-3p, hsa-miR-9-5p, hsa-miR-6799-5p, hsa-miR-4663, hsa-miR-222-3p, hsa-miR-6771-3p, hsa-miR-219b-3p, hsa-miR-1304-3p, hsa-miR-6748-5p, hsa-miR-874-5p, hsa-miR-5572, hsa-miR-33a-5p, hsa-miR-3935, hsa-miR-4496, hsa-miR-1224-5p, hsa-miR-3671, hsa-miR-6499-3p, hsa-miR-423-3p, hsa-miR-3614-5p, hsa-miR-1976, hsa-miR-6796-3p, hsa-miR-6812-3p,
hsa-miR-6132, hsa-miR-7112-3p, hsa-miR-98-5p, hsa-miR-4632-5p, hsa-miR-6513-5p, hsa-miR-625-5p, hsa-miR-92b-3p, hsa-miR-7847-3p, hsa-miR-6840-3p, hsa-miR-5691, hsa-miR-330-5p, hsa-miR-8077, hsa-miR-4677-5p, hsa-miR-485-5p, hsa-miR-615-3p, hsa-miR-4695-5p, hsa-miR-100-3p, hsa-miR-4495, hsa-miR-4484, hsa-miR-503-5p, hsa-let-7c-5p, hsa-miR-3157-5p, hsa-miR-210-3p, hsa-miR-4795-5p, hsa-miR-3192-5p,
hsa-miR-4707-3p, hsa-miR-374b-3p, hsa-miR-4768-3p, hsa-miR-6090, hsa-miR-1238-3p, hsa-miR-6873-3p, hsa-miR-141-5p, hsa-miR-125b-5p, hsa-miR-1180-3p, hsa-miR-4533, hsa-miR-5582-3p, hsa-miR-3622b-5p, hsa-miR-6827-5p, hsa-miR-452-3p, hsa-miR-6513-3p, hsa-miR-4794, hsa-miR-4483, hsa-miR-340-5p, hsa-miR-6738-5p, hsa-miR-19b-3p, hsa-miR-195-5p, hsa-miR-3689d, hsa-miR-3919, hsa-miR-4642, hsa-miR-3689b-3p,
hsa-miR-186-3p, hsa-miR-522-3p, hsa-miR-6500-3p, hsa-miR-548f-5p, hsa-miR-561-5p, hsa-miR-4475, hsa-miR-520f-5p, hsa-miR-4438, hsa-miR-5189-5p, hsa-miR-215-3p, hsa-miR-20b-5p, hsa-miR-664a-5p, hsa-miR-766-5p, hsa-miR-3170, hsa-miR-1275, hsa-miR-4312, hsa-miR-7977, hsa-miR-548c-3p, hsa-miR-6843-3p, hsa-miR-1207-5p, hsa-miR-216a-3p, hsa-miR-4435, hsa-miR-548aw, hsa-miR-548am-3p, hsa-miR-6891-5p,
hsa-miR-1296-5p, hsa-miR-30d-3p, hsa-miR-708-5p, hsa-miR-1247-3p, hsa-miR-3925-5p, hsa-miR-3173-3p, hsa-miR-206, hsa-miR-744-3p, hsa-miR-4715-3p, hsa-miR-1293, hsa-miR-548d-3p, hsa-miR-6832-3p, hsa-miR-1226-3p, hsa-miR-4455, hsa-miR-3156-3p, hsa-miR-4755-5p, hsa-miR-6081, hsa-miR-1244, hsa-miR-520d-5p, hsa-miR-588, hsa-miR-4538, hsa-miR-544b, hsa-miR-619-5p, hsa-miR-5195-3p, hsa-miR-203a-3p,
hsa-miR-548ag, hsa-miR-6779-5p, hsa-miR-3667-3p, hsa-miR-374a-5p, hsa-miR-548aq-3p, hsa-miR-769-5p, hsa-miR-3118, hsa-miR-5589-5p, hsa-miR-7108-5p, hsa-miR-302c-5p, hsa-miR-6888-5p, hsa-miR-1236-3p, hsa-miR-410-3p, hsa-miR-3689c, hsa-miR-133b, hsa-miR-7855-5p, hsa-miR-6819-5p, hsa-miR-4300, hsa-miR-8067, hsa-miR-551b-5p, hsa-miR-6134, hsa-miR-24-3p, hsa-miR-500a-5p, hsa-miR-6821-3p, hsa-miR-6780a-5p,
hsa-miR-4267, hsa-miR-149-3p, hsa-miR-3613-3p, hsa-miR-7111-5p, hsa-miR-3684, hsa-miR-15b-5p, hsa-miR-4282, hsa-miR-367-3p, hsa-miR-3680-5p, hsa-miR-6812-5p, hsa-miR-30d-5p, hsa-miR-8053, hsa-miR-519e-5p, hsa-miR-490-3p, hsa-miR-1260b, hsa-miR-4487, hsa-miR-32-5p, hsa-miR-4324, hsa-miR-6829-3p, hsa-miR-1301-3p, hsa-miR-19a-3p, hsa-miR-615-5p, hsa-miR-877-3p, hsa-miR-31-3p, hsa-miR-6882-3p,
hsa-miR-8062, hsa-miR-6757-3p, hsa-miR-4514, hsa-miR-374a-3p, hsa-miR-196a-3p, hsa-miR-766-3p, hsa-miR-4251, hsa-miR-193b-5p, hsa-miR-3161, hsa-miR-642a-5p, hsa-miR-4692, hsa-miR-624-3p, hsa-miR-6892-5p, hsa-miR-1914-3p, hsa-miR-548g-5p, hsa-miR-4753-3p, hsa-miR-1258, hsa-miR-361-5p, hsa-miR-3928-3p, hsa-miR-3120-3p, hsa-miR-8081, hsa-miR-4645-5p, hsa-miR-6756-3p, hsa-miR-4328, hsa-miR-3941,
hsa-miR-335-5p, hsa-miR-660-5p, hsa-miR-1277-5p, hsa-miR-5699-5p, hsa-miR-204-5p, hsa-miR-6839-3p, hsa-miR-6817-3p, hsa-miR-6893-5p, hsa-let-7b-5p, hsa-miR-4465, hsa-miR-607, hsa-miR-887-5p, hsa-miR-6739-3p, hsa-miR-627-3p, hsa-miR-1229-3p, hsa-miR-4760-3p, hsa-miR-500b-3p, hsa-miR-548ba, hsa-miR-1827, hsa-miR-5010-5p, hsa-miR-4536-5p, hsa-miR-5003-5p, hsa-miR-579-3p, hsa-miR-3121-3p, hsa-miR-613,
hsa-miR-375-3p, hsa-miR-122b-3p, hsa-miR-890, hsa-miR-4728-5p, hsa-miR-1297, hsa-miR-5680, hsa-miR-4504, hsa-miR-6847-3p, hsa-miR-6791-3p, hsa-miR-1286, hsa-miR-1255b-5p, hsa-miR-891b, hsa-miR-6773-3p, hsa-miR-6833-5p, hsa-miR-106b-3p, hsa-miR-3136-5p, hsa-miR-3929, hsa-miR-6736-3p, hsa-miR-517a-3p, hsa-miR-6721-5p, hsa-miR-4257, hsa-miR-455-5p, hsa-miR-5007-5p, hsa-miR-548k, hsa-miR-145-5p,
hsa-miR-877-5p, hsa-miR-4486, hsa-miR-548ae-3p, hsa-miR-6893-3p, hsa-miR-517c-3p, hsa-miR-326, hsa-miR-520d-3p, hsa-miR-17-5p, hsa-miR-6879-5p, hsa-miR-5088-3p, hsa-miR-6514-3p, hsa-miR-302b-3p, hsa-miR-5009-3p, hsa-miR-140-3p, hsa-miR-4768-5p, hsa-miR-644a, hsa-miR-188-3p, hsa-miR-93-3p, hsa-miR-6754-5p, hsa-miR-1913, hsa-miR-30c-1-3p, hsa-miR-4284, hsa-miR-4671-3p, hsa-miR-8485, hsa-miR-3124-3p,
hsa-miR-6864-3p, hsa-miR-3133, hsa-miR-34b-3p, hsa-miR-3187-5p, hsa-miR-23b-3p, hsa-miR-646, hsa-miR-4536-3p, hsa-miR-4273, hsa-miR-6833-3p, hsa-miR-6751-3p, hsa-miR-3158-3p, hsa-miR-3664-3p, hsa-miR-3922-5p, hsa-miR-664b-3p, hsa-miR-652-3p, hsa-miR-6848-3p, hsa-miR-6881-3p, hsa-miR-6827-3p, hsa-miR-1910-3p, hsa-miR-2115-3p, hsa-miR-6511a-5p, hsa-miR-1205, hsa-miR-6749-3p, hsa-miR-5197-5p, hsa-miR-873-5p,
hsa-miR-3142, hsa-miR-570-5p, hsa-miR-6887-3p, hsa-miR-190a-3p, hsa-miR-520c-3p, hsa-miR-548n, hsa-miR-7152-5p, hsa-miR-16-1-3p, hsa-miR-4478, hsa-miR-16-5p, hsa-miR-3190-5p, hsa-miR-155-3p, hsa-miR-198, hsa-miR-5696, hsa-miR-6783-3p, hsa-miR-4458, hsa-miR-5194, hsa-miR-7157-5p, hsa-miR-4728-3p, hsa-miR-296-3p, hsa-miR-4755-3p, hsa-miR-4311, hsa-miR-5186, hsa-miR-7106-5p, hsa-miR-6511b-5p,
hsa-miR-561-3p, hsa-miR-6880-5p, hsa-miR-4316, hsa-miR-5006-5p, hsa-miR-4665-5p, hsa-miR-2467-3p, hsa-miR-130b-5p, hsa-miR-4423-5p, hsa-miR-34a-3p, hsa-miR-524-5p, hsa-miR-223-3p, hsa-miR-4669, hsa-miR-548x-3p, hsa-miR-4521, hsa-miR-27a-3p, hsa-miR-149-5p, hsa-miR-4529-5p, hsa-miR-4723-5p, hsa-miR-6811-5p, hsa-miR-593-3p, hsa-miR-5591-3p, hsa-miR-5001-3p, hsa-miR-518a-5p, hsa-miR-6817-5p, hsa-miR-4473,
hsa-miR-4433b-5p, hsa-miR-3926, hsa-miR-4646-5p, hsa-miR-484, hsa-miR-1245b-5p, hsa-miR-383-3p, hsa-miR-671-5p, hsa-miR-1285-3p, hsa-miR-638, hsa-miR-302d-3p, hsa-miR-6844, hsa-miR-4436b-3p, hsa-miR-5006-3p, hsa-miR-6876-5p, hsa-miR-651-5p, hsa-miR-3622a-3p, hsa-miR-1200, hsa-miR-539-5p, hsa-miR-940, hsa-miR-1197, hsa-miR-4480, hsa-miR-26a-5p, hsa-miR-4439, hsa-miR-6837-5p, hsa-miR-3609,
hsa-miR-2276-5p, hsa-miR-4652-3p, hsa-miR-4314, hsa-miR-4524a-5p, hsa-miR-943, hsa-miR-30a-5p, hsa-miR-10b-5p, hsa-miR-21-5p, hsa-miR-181a-5p, hsa-miR-6767-3p, hsa-miR-1914-5p, hsa-miR-17-3p, hsa-miR-4691-3p, hsa-miR-193b-3p, hsa-miR-6892-3p, hsa-miR-205-3p, hsa-miR-6820-3p, hsa-miR-944, hsa-miR-3714, hsa-miR-4501, hsa-miR-6860, hsa-miR-361-3p, hsa-miR-1292-3p, hsa-miR-624-5p, hsa-miR-3177-5p,
hsa-miR-4468, hsa-miR-6762-5p, hsa-miR-7155-5p, hsa-miR-6737-5p, hsa-miR-323a-5p, hsa-miR-125a-5p, hsa-miR-6750-3p, hsa-miR-513b-3p, hsa-miR-4772-3p, hsa-miR-2682-3p, hsa-miR-505-3p, hsa-miR-548s, hsa-miR-759, hsa-miR-4436a, hsa-miR-1203, hsa-miR-196a-5p, hsa-miR-520e-3p, hsa-miR-331-3p, hsa-miR-8080, hsa-miR-3675-3p, hsa-miR-18b-3p, hsa-miR-324-3p, hsa-miR-6508-5p, hsa-miR-6501-5p, hsa-miR-6727-3p,
hsa-miR-320a-3p, hsa-miR-3140-5p, hsa-miR-1250-3p, hsa-miR-107, hsa-miR-8055, hsa-miR-6741-3p, hsa-miR-6086, hsa-miR-6507-3p, hsa-miR-6800-5p, hsa-miR-6747-5p, hsa-miR-3682-3p, hsa-miR-6809-5p, hsa-miR-665, hsa-miR-6855-5p, hsa-miR-137-3p, hsa-miR-6720-5p, hsa-miR-3164, hsa-miR-4441, hsa-miR-6826-3p, hsa-miR-6847-5p, hsa-miR-6849-3p, hsa-miR-20a-5p, hsa-let-7d-5p, hsa-miR-6506-5p, hsa-miR-130b-3p,
hsa-miR-31-5p, hsa-miR-873-3p, hsa-miR-6729-5p, hsa-miR-3117-5p, hsa-miR-6753-5p, hsa-miR-661, hsa-miR-21-3p, hsa-miR-605-3p, hsa-miR-7160-5p, hsa-miR-3662, hsa-miR-548z, hsa-miR-1184, hsa-miR-8087, hsa-miR-1298-3p, hsa-miR-221-3p, hsa-miR-2113, hsa-miR-584-3p, hsa-miR-362-3p, hsa-miR-4738-3p, hsa-miR-367-5p, hsa-miR-4724-3p, hsa-miR-6745, hsa-miR-4319, hsa-miR-519d-3p, hsa-miR-4731-5p,
hsa-miR-1255a, hsa-miR-767-3p, hsa-miR-4753-5p, hsa-miR-4428, hsa-miR-4500, hsa-miR-4717-3p, hsa-miR-196b-5p, hsa-miR-215-5p, hsa-miR-34a-5p, hsa-miR-93-5p, hsa-miR-6779-3p, hsa-miR-3202, hsa-miR-122b-5p, hsa-miR-4701-5p, hsa-let-7g-5p, hsa-miR-4722-3p, hsa-miR-30b-5p, hsa-miR-9500, hsa-miR-6836-3p, hsa-miR-148a-3p, hsa-miR-6782-5p, hsa-miR-5692c, hsa-miR-515-5p, hsa-miR-1227-3p, hsa-miR-4699-3p,
hsa-miR-3934-5p, hsa-miR-599, hsa-miR-3529-3p, hsa-miR-4696, hsa-miR-920, hsa-miR-378a-5p, hsa-miR-5011-5p, hsa-miR-6131, hsa-miR-3934-3p, hsa-miR-6077, hsa-miR-30e-5p, hsa-miR-30b-3p, hsa-miR-526b-3p, hsa-miR-449b-3p, hsa-miR-548p, hsa-miR-3646, hsa-miR-3657, hsa-miR-4697-3p, hsa-miR-23b-5p, hsa-miR-193a-5p, hsa-miR-30e-3p, hsa-miR-6845-3p, hsa-miR-3126-3p, hsa-miR-29a-5p, hsa-miR-4469,
hsa-miR-7159-5p, hsa-miR-1279, hsa-miR-302d-5p, hsa-miR-1271-5p, hsa-miR-5591-5p, hsa-miR-302a-3p, hsa-let-7c-3p, hsa-miR-182-5p, hsa-miR-18a-3p, hsa-miR-7151-3p, hsa-miR-211-5p, hsa-miR-663b, hsa-miR-3650, hsa-miR-517b-3p, hsa-miR-424-5p, hsa-miR-4766-5p, hsa-let-7a-5p, hsa-miR-5692b, hsa-miR-421, hsa-miR-96-5p, hsa-miR-3622b-3p, hsa-miR-4649-3p, hsa-miR-150-5p, hsa-miR-124-3p, hsa-miR-548av-5p,
hsa-miR-670-5p, hsa-miR-373-3p, hsa-miR-4712-5p, hsa-miR-4433a-5p, hsa-miR-6830-5p, hsa-miR-4677-3p, hsa-miR-548ah-3p, hsa-miR-4274, hsa-miR-6851-5p, hsa-miR-4537, hsa-miR-3617-3p, hsa-miR-3163, hsa-miR-3122, hsa-miR-30c-2-3p, hsa-miR-668-3p, hsa-miR-548e-5p, hsa-miR-1305, hsa-miR-30a-3p, hsa-miR-514b-5p, hsa-miR-519d-5p, hsa-miR-6756-5p, hsa-miR-4309, hsa-miR-3159, hsa-miR-649, hsa-miR-4638-5p,
hsa-miR-670-3p, hsa-miR-6781-3p, hsa-miR-4726-3p, hsa-miR-155-5p, hsa-miR-527, hsa-miR-30c-5p, hsa-miR-4530, hsa-miR-4711-5p, hsa-miR-3689a-3p, hsa-miR-612, hsa-miR-4279, hsa-miR-6872-3p, hsa-miR-4722-5p, hsa-miR-4769-3p, hsa-miR-7704, hsa-miR-6886-5p, hsa-miR-3663-5p, hsa-miR-6788-5p, hsa-miR-377-5p, hsa-miR-1343-3p, hsa-miR-7843-5p, hsa-miR-6836-5p, hsa-miR-6089, hsa-miR-642b-3p, hsa-miR-7156-5p,
hsa-miR-1294, hsa-miR-520g-3p, hsa-miR-8073, hsa-miR-548u, hsa-miR-1260a, hsa-miR-4756-3p, hsa-miR-4687-5p, hsa-miR-568, hsa-miR-6774-5p, hsa-miR-6726-5p, hsa-miR-103a-3p, hsa-miR-372-3p, hsa-miR-28-5p, hsa-miR-6515-3p, hsa-miR-1273h-5p, hsa-miR-302e, hsa-miR-4323, hsa-miR-4730, hsa-miR-4524b-5p, hsa-miR-6838-5p
